Organism: Sus scrofa
Source: Gene Ontology annotations
Aspect: biological process
Evidence codes: IEA electronic annotation

Genes annotated directly: involved in, IEA (4):
- HES1 (hes family bHLH transcription factor 1)
- HES5 (hes family bHLH transcription factor 5)
- NOTCH1 (notch receptor 1)
- TMEM98 (transmembrane protein 98)

GO term: negative regulation of oligodendrocyte differentiation
Any process that stops, prevents, or reduces the frequency, rate or extent of oligodendrocyte differentiation.
Identifier: GO:0048715
Synonyms: down regulation of oligodendrocyte differentiation; down-regulation of oligodendrocyte differentiation; downregulation of oligodendrocyte differentiation
Parent terms: is a negative regulation of glial cell differentiation; is a regulation of oligodendrocyte differentiation
Regulates: negatively regulates oligodendrocyte differentiation
